Organism: Homo sapiens
Source: Enrichr library Rummagene transcription factors
Set type: gene sets mined from supplementary tables of open-access papers
Resource: https://rummagene.com/

Genes (39):
PACSIN2 CHIT1 ERICH6 GSK3B CIP2A RTL8C RHPN1 EFR3B SMAD4 BMP2K NOM1 PPIL3 PHETA1 STX6 USH1G TMEM147 RTL8B TRIM41 PABPC1 RPAIN ALOX15B ARHGAP20 POLD1 RIC8B PABPC3
FKBPL PGF TRMT2A DYNC2I2 CASP2 IGSF21 SPR SSB DNAJC17 PDE4A BZW1 RTL8A DEFB136 DKK1

Set: PMC10290283-biol-2022-0622-sm3.pdf-244-ZNF787 ZNF787
Study: PMC10290283
